Organism: Mus musculus
Source: Enrichr library miRTarBase 2017
Set type: experimentally supported targets of a microRNA
Resource: http://mirtarbase.mbc.nctu.edu.tw/

Genes (11):
Ankra2 Asph Bach2 Cd93 Lars2 Mdga2 Orc4 Ppp2r2c Rbm8a Ryr2 Ywhag

Set: mmu-miR-883b-5p
